# Frontonasal dysplasia

Organism: Homo sapiens
Source: DisGeNET, curated associations
Class: Congenital Abnormality

Associated genes (5):
- ALX3 (ALX homeobox 3): score 0.76; CTD, GENOMICS_ENGLAND, ORPHANET, UNIPROT; 3 papers
- ALX1 (ALX homeobox 1): score 0.53; CTD, GENOMICS_ENGLAND; 1 papers
- ALX4 (ALX homeobox 4): score 0.33; CTD; 0 papers
- EFNB1 (ephrin B1): score 0.31; CTD; 1 papers
- IRX5 (iroquois homeobox 5): score 0.30; CTD; 1 papers

UMLS: C1876203
